Organism: Homo sapiens
Source: miEAA, NPInter mature

microRNAs (160):
hsa-miR-132-3p, hsa-miR-1233-3p, hsa-miR-9-3p, hsa-miR-412-3p, hsa-miR-629-3p, hsa-miR-146b-3p, hsa-miR-1825, hsa-miR-3120-3p, hsa-miR-1248, hsa-miR-142-3p, hsa-miR-532-3p, hsa-miR-520a-3p, hsa-miR-130a-3p, hsa-miR-193a-3p, hsa-miR-1539, hsa-miR-4770, hsa-miR-1306-3p, hsa-miR-4313, hsa-miR-146a-3p, hsa-miR-4306, hsa-miR-378a-3p, hsa-miR-3666, hsa-miR-181b-5p, hsa-miR-449b-3p, hsa-miR-545-3p,
hsa-miR-1266-5p, hsa-miR-22-3p, hsa-miR-924, hsa-miR-202-3p, hsa-miR-212-3p, hsa-miR-489-3p, hsa-miR-328-3p, hsa-miR-3148, hsa-miR-19a-3p, hsa-miR-19b-2-5p, hsa-miR-7153-5p, hsa-miR-148a-3p, hsa-miR-130b-3p, hsa-miR-1470, hsa-miR-659-3p, hsa-miR-216a-3p, hsa-miR-541-3p, hsa-miR-323a-3p, hsa-miR-1276, hsa-miR-329-3p, hsa-miR-466, hsa-miR-30a-3p, hsa-miR-424-3p, hsa-miR-888-3p, hsa-miR-1202,
hsa-miR-1827, hsa-miR-502-3p, hsa-miR-410-3p, hsa-miR-539-5p, hsa-miR-3163, hsa-miR-129-2-3p, hsa-miR-141-3p, hsa-miR-526b-3p, hsa-miR-16-1-3p, hsa-miR-30b-3p, hsa-miR-4328, hsa-miR-4295, hsa-miR-140-3p, hsa-miR-10a-3p, hsa-miR-149-3p, hsa-miR-4644, hsa-miR-139-3p, hsa-miR-361-3p, hsa-miR-299-3p, hsa-miR-3065-3p, hsa-miR-103a-2-5p, hsa-miR-497-3p, hsa-miR-185-3p, hsa-miR-27b-3p, hsa-miR-330-3p,
hsa-miR-30e-3p, hsa-miR-603, hsa-miR-324-3p, hsa-miR-4286, hsa-miR-15b-3p, hsa-miR-384, hsa-miR-204-5p, hsa-miR-518c-3p, hsa-miR-193b-3p, hsa-miR-4290, hsa-miR-27a-3p, hsa-miR-431-3p, hsa-miR-486-3p, hsa-miR-646, hsa-miR-4311, hsa-miR-302f, hsa-miR-2052, hsa-miR-518f-3p, hsa-miR-525-3p, hsa-miR-28-3p, hsa-miR-3153, hsa-miR-518a-3p, hsa-miR-4256, hsa-miR-301a-3p, hsa-miR-152-3p,
hsa-miR-518b, hsa-miR-455-3p, hsa-miR-1915-3p, hsa-miR-29b-1-5p, hsa-miR-1249-3p, hsa-miR-128-3p, hsa-miR-4262, hsa-miR-186-3p, hsa-miR-362-3p, hsa-miR-544a, hsa-miR-19b-1-5p, hsa-miR-1273c, hsa-miR-1260b, hsa-miR-150-3p, hsa-miR-6088, hsa-miR-29b-2-5p, hsa-miR-30d-3p, hsa-miR-623, hsa-miR-449a, hsa-miR-454-3p, hsa-miR-548c-3p, hsa-miR-181c-3p, hsa-miR-137-3p, hsa-miR-503-5p, hsa-miR-30c-2-3p,
hsa-miR-148b-3p, hsa-miR-583, hsa-miR-181d-5p, hsa-miR-296-3p, hsa-miR-1264, hsa-miR-143-3p, hsa-miR-301b-3p, hsa-miR-195-3p, hsa-miR-138-2-3p, hsa-miR-670-3p, hsa-miR-3681-3p, hsa-miR-30c-1-3p, hsa-miR-3194-5p, hsa-miR-135a-3p, hsa-miR-377-3p, hsa-miR-15a-3p, hsa-miR-508-3p, hsa-miR-3125, hsa-miR-561-3p, hsa-miR-3139, hsa-miR-181a-3p, hsa-miR-125a-3p, hsa-miR-188-3p, hsa-miR-107, hsa-miR-200a-3p,
hsa-miR-3127-5p, hsa-miR-6838-5p, hsa-miR-588, hsa-miR-211-5p, hsa-miR-129-1-3p, hsa-miR-938, hsa-miR-499a-3p, hsa-miR-6835-3p, hsa-miR-769-3p, hsa-miR-654-3p

microRNA set: DYNLL2
